Transcription factor: ZNF697 (zinc finger protein 697)
Species: Homo sapiens
Database: ChEA3 tissue library, breast
Content: genes co-expressed with the factor in samples of this tissue

Co-expressed genes (299):
ETV5, PALM2AKAP2, SRPK1, NCEH1, DOCK4, SH2B3, ARHGAP42, E2F7, FRMD6, MSN, HMGA1, PAQR3, ZC3H12C, CEP170, CORO1C, TOMM34, CALU, MICAL2, FOSL1, PPP1R18, HSD3BP5, TEAD1, PHLDA1, CCDC50, CHST11,
FRMD5, EXT1, ETV1, SMIM13, LPXN, FMNL2, ETS1, B4GALT6, ABL2, KCNQ5, CPOX, NT5E, MAPK14, RGMB, DCBLD2, TRAM2, RAI14, GBE1, RAB11FIP5, PSMD2, ACO1, SRGAP2D, AXL, CTNNAL1, SLC35F2,
MSANTD4, FLNC, HOXD1, GSPT2, ACSL4, EXTL2, EPG5, SEPTIN10, CSGALNACT2, MTMR2, PLAU, FAM3C2P, BYSL, SLC43A3, COL13A1, SPRY4, JRKL, ANXA5, LINC02693, WDR35, CLIC1, ALKBH8, DNMBP, COX7BP1, TNFRSF10D,
SYDE1, AC009237.17, AC009238.7, AKR1B1P1, ANTXR2, WDFY1, TARS1, DYRK3, PGBD1, ARHGEF18, STAMBPL1, INPP5F, MCFD2, DCT, LONRF3, EIF5A2, TRIO, CDCA7L, KLHL15, CLDN12, MIMS1, ARHGEF28, PELO, SERTAD2, IPO7,
CLIC4, MINPP1, MMP1, SPRED1, CDCP1, SOAT1, LLPAC-136A2.1, ITGA2, TYR, TXNDC5, OXSR1, CDC42EP3, ZFP91, CKAP4, RP11-396M11.1, PRKD3, IKBIP, NFYA, PANX1, PPP2R5D, SLC24A5, EVA1A, ETV4, ADORA2B, MAP4K4,
EPHA2, ASB1, RTN4, HEG1, BCAT1, NPC1, ZNF699, MSANTD3, FRG2DP, UBASH3B, ERRFI1, EIF4A1, TNPO1, LAYN, SLC36A4, EPDR1, PDZD8, BIRC2, KCTD14, KIFC3, SSH1, FANCE, SHC3, RNF8, NUP98,
SLC17A5, CLDND1, ADAMTS12, FXYD6P2, AATF, VIM, PVR, ITGB1, HBEGF, UGT2B26P, ENTR1P1, SMURF2, POFUT1, C8orf48, GSTO1, GNG12, IMPA1, NECTIN3, BACH1, ITGA3, MARCHF4, PIKFYVE, CHST10, ZW10, NAMPT,
CCT8, LUZP1, ARF4, NFE2L3, RPL7L1, LPAR1, ENC1, VEGFC, ACSL5, SLC7A11, NOC3L, QSOX2, TMED5, IGF2BP2, IGFBPL1, MGAT2, MCMBP, MTCH1, PCNX4, WDCP, PTPN11, ERLIN1, SGCB, TOR4A, YOD1,
WDR3, MID1, SYNJ2, SACS, AP000705.6, ZFAND3, CCDC82, DCAF1, SLFN12, F2RL1, ERO1A, SERPINE2, DCUN1D5, SAMD8, MET, PPIL1, PLAUR, TLR4, SNAPC1, MYO5A, HMSD, ANKRD13C, HTR7, PLP1, ABHD6,
FAM171A1, AJUBA, BBS7, IER3, ZNF804A, ARMCX1, CIP2A, RAB8B, AF001550.9, FTSJ1, PCGF6, TGM2, ASXL2, MAMLD1, SPRY2, DHX33, AC009237.16, NCAPG, PDCD11, WDR36, PMAIP1, EPHB2, TBCEL, TXNRD1, EVC,
PARP4, NRBF2, COLGALT1, EHBP1, BUB1, TSLIG3A, PRNP, FHOD3, CCRL2, EDEM1, CCDC86, FXR2, BAG2, BTBD10, TMEM171, PGK1, CDC25A, TMEM263, LDHA, DEPDC7, EIF3A, PRKCA, SWAP70, RCN1, KIF2C,
CUL2, PLEKHB2, ADAM17, SLC71A1, ABCF2, AC084219.2, TWNK, PPM1AP1, MAPRE1, CDK6, KIRREL1, OR52D1, ADAMTS6, NAMPTP1, RP11-686D22.7, ADAM8, PICALM, MAP1B, ZFP69B, RP11-793I11.1, SLC20A1, RNMT, MAFG, DIAPH3
